# HOXC8 (homeobox C8)

Organism: Homo sapiens
Source: ChEA3, ARCHS4 co-expression library
Content: the 300 genes whose expression follows the factor's most closely across public RNA-seq samples

Co-expressed genes (300):
HOXC9, HOXC6, KCNK6, HMGB1P5, NBPF9, GOLGB1, HOXC4, ANKRD20A11P, ESR1, IRX3, CCDC170, TBC1D8B, TOP1, NEDD4, SPPL2A, MIPOL1, OR8B3, GOLGA4, TMEM150C, USP8, EMC3-AS1, PTMS, ANKRD20A5P, BRIP1, HOXC5,
BRCA2, TRIM33, OR8C1P, TMEM45A, SLC22A5, PCSK7, PNN, SLC35E3, CFAP54, GATA3, EIF5B, TRIP11, SFT2D2, HOXC10, MED18, PACRGL, DDX46, POLR2J3, RPL7L1, ASTN2, KTN1, BPTF, CYSLTR1, CEP290, SULT1B1,
HMGN1P38, OR13K1P, CLIP1, LTBR, UTP11, RAD50, GSE1, MYO5C, PABPN1, LRRC58, TMEM192, OR8X1P, EPN1, RPS6KA5, MAGI3, FAM133B, SRRM1, TTF2, REL, SYAP1, PRRC2C, HOXC11, TRPM7, OR2AF1P, ANKRD18A,
DGKH, RPAP2, TMOD3, THOC2, ZC3H13, GALNT6, SUDS3P1, ABCF1, GRAMD4P3, ATAD2, GEMIN6, METTL2B, BAZ1B, RBM25, KMT2A, PRPF38B, FTO, OR8B7P, HSPD1P11, MTDH, CBX3, KPNA5, BAZ1A, IHO1, MT-ND5,
SCAND2P, WBP4, YIPF4, WDPCP, SREK1, NBPF1, HSP90AB2P, PABPC4, LEO1, METTL21A, ROCK2, TLCD2, FCF1, SMARCC2, NFIC, PNPT1, MORC4, MPV17L, LOX, ZBTB7A, TCEAL4, BDP1, CHD6, NUCKS1, RNF115,
ANKLE2, FBXO22, ARHGEF35, OPA3, BLOC1S6, GPATCH4, PEX26, ZNF556, DUXAP9, SIX1, PAWR, PLA2R1, NSRP1, MAVS, RALBP1, YIPF6, SPINK9, FOXD1, ZKSCAN3, ASPM, VPS13B, EBPL, RBBP6, ZBTB8B, RASGRP3,
HOXB3, LRRFIP1, ADAMTSL1, HOXD9, COL12A1, EEA1, TPR, NANOGNBP3, CLMP, COL6A1, ATXN2, TRIM37, ANKRD12, PRRX2, DLC1, FAM177A1, TSLIG3C, CKAP4, LLPH, PELP1, ENOSF1, TWIST2, GABPB2, CCAR1, KIF1C,
TMEM212, PCNT, RAB3IP, BOD1L1, UBXN2A, ANP32B, SRGAP1, EMP2, NOP14, SLK, MYO1C, MFAP5, PTPN14, SLC35A3, CA5A, OR8D2, MXRA5, NBPF14, CAVIN1, ASH1L, FAM221A, SPATS2, COL6A2, CBX4, TUBD1,
ZFC3H1, MYO6, UPF3B, CD248, HOXB6, USP24P1, VASN, ECT2, MXRA8, P3H1, ATP9B, EHD2, TBL1X, SLC39A6, THOC7, SLIT3, SEC62, IRX5, CCDC186, SYTL2, DDX27, RPS6KB1, NOM1, ATXN3, C5AR2,
CCDC80, GREM1, SLC25A16, NDUFV3, ERCC4, EIF3A, AGO3, GNPNAT1, GEN1, PARVA, LARP1, EXOSC6, CLSPN, ERGIC1, FKBP10, SRRM2, SRSF4, ALDH1L2, MIS18BP1, RCN3, FBN1, ITGA11, ZNF793, TRIM56, TAF3,
POLR1G, TPM2, PLIN5, ORAI2, CPT1A, ITGBL1, TDRD1, HOXB4, TWIST1, METAP2, MMP2, SGCD, UBL3, TRIM41, ODF2L, FKBP9, TRAM2, EIF1AX, FRMD6, DNAJC22, ROCK1, CCND1, PDAP1, ZMYND8, DDR2,
LIMA1, BRWD1, NMT2, ZNF431, AP1M1, HERC4, DDX51, NCOA3, FRK, PLXNA3, RAD23B, RGS17P1, GTF2IRD2, BCLAF1, HSPB6, DNAJC2, ZBTB8A, KANK2, KCNK2, WWP1, EFEMP2, CNKSR3, CHPT1, KMT2C, DDX55
